Organism: Mus musculus
Source: Gene Ontology annotations
Aspect: biological process
Evidence codes: IEA electronic annotation; IMP mutant phenotype; ISO sequence orthology; ISS sequence or structural similarity

Genes annotated directly (4):
- Dctd (dCMP deaminase): involved in, IEA
- Dck (deoxycytidine kinase): involved in, ISS; IEA; ISO
- Enpp3 (ectonucleotide pyrophosphatase/phosphodiesterase 3): involved in, ISS; IEA; ISO
- Upp1 (uridine phosphorylase 1): acts upstream of or within, IMP PMID:15772079

Further genes annotated to more specific terms (45):
Ak3, Nme4, Ctps1, Entpd6, Tymp, Nme6, Dhodh, Entpd5, Nme5, Nme3, Nme2, Entpd4, Cdadc1, Upb1, Shmt1, Nt5c3, Entpd7, Umps, Nme1, Ctps2, Uck1, Uckl1, Tbpl1, Rrm2, Slc4a7,
Ak9, Nt5m, Dpyd, Dpys, Dut, Tyms, Cda, Dtymk, Cmpk1, Rrm1, Uprt, Nme9, Cad, Dctpp1, Uck2, Nt5c, Nme7, Tk1, Cmpk2, Upp2

GO term: pyrimidine nucleotide metabolic process
The chemical reactions and pathways involving a pyrimidine nucleotide, a compound consisting of nucleoside (a pyrimidine base linked to a deoxyribose or ribose sugar) esterified with a phosphate group at either the 3' or 5'-hydroxyl group of the sugar.
Identifier: GO:0006220
Synonyms: pyrimidine nucleotide metabolism
Parent terms: is a nucleotide metabolic process; is a pyrimidine-containing compound metabolic process
Child terms with annotated genes: pyrimidine nucleotide biosynthetic process (35); pyrimidine nucleotide catabolic process (16); pyrimidine ribonucleotide metabolic process (34); pyrimidine deoxyribonucleotide metabolic process (26)
